Organism: Rattus norvegicus
Source: Alliance of Genome Resources disease annotations
Evidence codes: IEA electronic annotation

Associated genes (24):
- Ccl4 (C-C motif chemokine ligand 4): marker via orthology, IEA based on CCL4 (Hsa)
- Chial1 (chitinase acidic-like 1): marker via orthology, IEA based on CHIA (Hsa)
- Plau (plasminogen activator, urokinase): marker via orthology, IEA based on PLAU (Hsa)
- Muc5b (mucin 5B, oligomeric mucus/gel-forming): marker via orthology, IEA based on MUC5B (Hsa)
- Chi3l3 (chitinase 3-like 3): marker via orthology, IEA based on CHIA (Hsa)
- Tlr9 (toll-like receptor 9): marker via orthology, IEA based on TLR9 (Hsa)
- Plaur (plasminogen activator, urokinase receptor): marker via orthology, IEA based on PLAUR (Hsa)
- Cftr (CF transmembrane conductance regulator): implicated via orthology, IEA based on CFTR (Hsa)
- Cxcl6 (C-X-C motif chemokine ligand 6): marker via orthology, IEA based on CXCL5 (Hsa)
- Mmp9 (matrix metallopeptidase 9): marker via orthology, IEA based on MMP9 (Hsa)
- Il1b (interleukin 1 beta): marker via orthology, IEA based on IL1B (Hsa)
- Sftpa1 (surfactant protein A1): marker via orthology, IEA based on SFTPA1 (Hsa)
- Lta (lymphotoxin alpha): implicated via orthology, IEA based on LTA (Hsa)
- Nr3c1 (nuclear receptor subfamily 3, group C, member 1): marker via orthology, IEA based on NR3C1 (Hsa)
- Pdgfb (platelet derived growth factor subunit B): marker via orthology, IEA based on PDGFB (Hsa)
- Il13 (interleukin 13): implicated via orthology, IEA based on IL13 (Hsa)
- Chia (chitinase, acidic): marker via orthology, IEA based on CHIA (Hsa)
- Tlr2 (toll-like receptor 2): marker via orthology, IEA based on TLR2 (Hsa)
- Sftpd (surfactant protein D): marker via orthology, IEA based on SFTPD (Hsa)
- Cfb (complement factor B): marker via orthology, IEA based on CFB (Hsa)
- Il2 (interleukin 2): marker via orthology, IEA based on IL2 (Hsa)
- Ltc4s (leukotriene C4 synthase): implicated via orthology, IEA based on LTC4S (Hsa)
- Scgb3a2 (secretoglobin, family 3A, member 2): marker via orthology, IEA based on SCGB3A2 (Hsa)
- Tlr4 (toll-like receptor 4): marker via orthology, IEA based on TLR4 (Hsa)

Further genes annotated to more specific terms (3):
- Ccl12 (C-C motif chemokine ligand 12)
- Ccl7 (C-C motif chemokine ligand 7)
- Irak4 (interleukin-1 receptor-associated kinase 4)

Disease: sinusitis
A paranasal sinus disease involving inflammation of the paranasal sinuses resulting from bacterial, fungal, viral infection, allergic or autoimmune issues. Symptoms can include fever, weakness, fatigue, cough and congestion. There may also be mucus drainage in the back of the throat, called postnasal drip.
Identifier: DOID:0050127
Synonyms: Sinusitides
Parent terms: is a paranasal sinus disease; is a Inflammation; is a Respiratory Tract Infections
Child terms with annotated genes: maxillary sinusitis (1); ethmoid sinusitis (2)
